Organism: Homo sapiens
Source: Human Phenotype Ontology gene annotations

Genes with this phenotype in their diseases (1):
- CEBPE (CCAAT enhancer binding protein epsilon): specific granule deficiency 1 (OMIM:245480)

Phenotype: Increased neutrophil mitochondria
An increased number of mitochondria detected in neutrophils.
Identifier: HP:0041045
Parent terms: is a Abnormal neutrophil morphology
